Organism: Homo sapiens
Source: miEAA, NPInter mature

microRNAs (9):
- hsa-miR-4735-5p
- hsa-miR-18b-5p
- hsa-miR-542-3p
- hsa-miR-1197
- hsa-miR-28-3p
- hsa-miR-668-3p
- hsa-miR-493-5p
- hsa-miR-18a-3p
- hsa-miR-9-5p

microRNA set: NONHSAG020600
